PMC9582692-CAM4-11-3886-s004.doc-0-Down-regulation N 1805 4
Homo sapiens, Enrichr library Rummagene signatures

Study: PMC9582692
Set type: gene sets mined from supplementary tables of open-access papers
Resource: https://rummagene.com/

Labelled down (176):
ABI2, ABR, ACAP2, ACHE, ACSL4, ADAM10, ADARB1, AK5, AKR1B1, AMD1, ANGPTL4, ANKDD1A, ANKRD35, ANKRD44, ARHGAP26, ARHGEF6, ARL10, ATF4, ATG14, ATP2B4, B3GLCT, BCKDHB, BCL6B, CAPZA2, CCNG1,
CCPG1, CD59, CDH22, CDS2, CHP1, CITED2, CLU, CNRIP1, CTDSP1, CYP39A1, CYS1, DDX18, DOK4, EFEMP1, EFNA5, EP300, FABP5, FABP5P3, FAM13A, FAS, FBLN5, FCHSD2, FGF2, FGF9, FGFRL1,
FOSL2, FRZB, FTL, GADD45A, GAS2, GJA5, GLIPR2, GNA11, GNG11, GPC6, GPD1L, GPNMB, GPR161, GPRASP1, HGF, HIBCH, HIC1, HIF3A, HIVEP3, HOOK2, HYPK, IGF2R, IGFBP1, IL18R1, IL33,
INHBB, INPP5D, ITM2A, ITSN1, JUN, JUNB, KANK2, KBTBD11, KCNMB1, KCP, KLF10, KLF8, KLHL20, KLRC1, KLRC4, KRT15, LDHB, LPAR1, LPL, MAP1LC3B, MAP1LC3B2, MAP2K3, MAP3K8, MAP4K5, MEIS2,
MERTK, MFNG, MGAT1, MINK1, MT-ND4, MTUS1, MXI1, N4BP2L2, NADK, NECTIN1, NEDD4L, NEIL1, NEURL3, NEXN, NF1, NHEJ1, NRG1, NUDT15, PARM1, PDGFRL, PHF21A, PKIG, PLTP, PNMA1, POLR1F,
PPL, PPP2CB, PRELID2, PRKD1, RAB3GAP1, RADIL, RAPGEF1, RGMB, RHOB, RNASEL, RPL5, RRAGA, RRAS, RSL24D1, SDC2, SEC14L1, SELE, SF1, SH3BP2, SIRT3, SKI, SLC15A4, SMIM8, SORBS3, SORT1,
SPTBN1, SUSD1, SYNE1, TACC1, TCF15, TCF7, TCF7L1, TFPI2, TIAM2, TM4SF20, TMEM245, TNKS, TRIM63, TRIM8, TRIOBP, TSHZ3, TSLP, TULP3, UACA, UBR4, USP31, VWF, WWC1, ZBTB47, ZC3H12A,
ZNF292
